# ZNF362 (zinc finger protein 362)

Organism: Homo sapiens
Source: ChEA3 tissue library, prostate
Content: genes co-expressed with the factor in samples of this tissue

Co-expressed genes (300):
GLIS1, ZBTB48, HEYL, TRIM62, MORN1, MKNK1, TNFRSF14, MTMR9LP, RSPO1, SCNN1D, CROCC, LDLRAP1, ZSWIM5, GJA4, DCDC2B, WNT4, SLC5A9, ARHGEF10L, LURAP1, C1orf159, FAM229A, SLC35E2A, FAM167B, BMP8A, TIE1,
PRDM16, RP4-740C4.5, SYT6, ST3GAL3, PLA2G5, TSSK3, CHD5, TMCO4, SLC45A1, ZBTB40, FBXO44, MIB2, FAM110D, MAST2, SYTL1, GABRD, OXCT2, MDS2, COL24A1, CNKSR1, ZBTB17, AMIGO1, ST6GALNAC3, AKR7A3, AZIN2,
CC2D1B, BMP8B, CCDC24, CCDC163, SPAG17, TEX38, AKR7L, SYPL2, RAB42, CIROZ, RP11-490K7.4, GIPC2, TAFA3, CCDC17, MAP3K6, CALML6, MEGF6, SLFNL1, MMP23B, PLPPR4, C1QTNF12, RP11-767N6.2, CELA2A, FAAHP1, SLC25A34,
DMAP1, TMEM234, INTS11, CROCCP2, ZFP69, RPS15AP10, KIF17, CSMD2, MTFR1L, CASP9, TAL1, EVA1B, CFAP276, HES5, RHBG, ARMH1, PERM1, SPATA1, GRIK3, DISP3, FAAH, DIRAS3, TFAP2E, IQCC, NPHP4,
ECE1, BCL2L15, SMIM1, TNNI3K, RP5-1052I5.2, UBL4B, SLC66A1, MOB3C, RP11-570L14.1, DMBX1, DYNLT4, CFAP57, NPPA, EXTL1, SLC30A2, HSPE1P27, CORT, FTH1P1, RP11-345P4.6, RP5-1115A15.2, ADORA3, S1PR1, CPLANE2, FPGT-TNNI3K, RP11-58A11.2,
RNF220, TAS1R1, RP11-486B10.4, ANKRD65, GPR3, ACAP3, ANKRD13C-DT, HSPG2, ATXN7L2, MAN1C1, IFNLR1, TEKT2, CELA2B, BEND5, CTRC, AGMAT, RP11-184I16.3, OLFML3, TRIM45, TMIGD3, IARS2P1, CACHD1, IL23R, SLC35E2B, GFI1,
RP4-654C18.1, SHISAL2A, TMEM240, RP11-201O14.2, PRKCZ, FOXO6, KCNA3, ANO7L1, MASP2, PRSS40A, RP4-635E18.9, TP73, RP11-132G19.3, ZMYND12, TBX15, MUTYH, CPLX4, CLCN6, ANGPTL7, RP1-134O19.3, KCNA2, PPIEL, ELAVL4, RP4-631H13.6, SELENON,
AJAP1, ELOCP19, HCRTR1, NCMAP, GPX7, TNFRSF4, CASZ1, HSPE1P10, PGAM1P11, RP11-5P18.1, PAFAH2, KANK4, HTR6, FNDC5, RP11-496H15.2, BEST4, RHCE, PPM1J, TLCD4-RWDD3, ASAP3, RP11-475E11.9, MCOLN2, VWA1, RP4-633I8.3, HES4,
CLCN3P1, SGIP1, IAPP, DNAI4, SNTG1, RP5-882O7.1, CARM1LP, DHDDS, NFYC, PLEKHN1, CCDC28B, MPL, UNC45B, RBP7, CLCNKA, LRRC10, FAM178B, FCN3, SCMH1, AKNAD1, NDE1P2, VDAC2P3, CD101, AMY2B, GSTM5,
FHL3, KRT18P57, KAZN, HSD3BP5, AHDC1, ZNF691, TMEM39B, BSND, IGSF21, GPR61, PEX14, RP4-657E11.10, BTBD6P1, TMEM61, CDCP2, RPL23AP17, FAM43B, RERE, DYNLT5, UBE2V2P3, CZIB, FBXO42, SLC25A6P3, RP11-275F13.3, RP4-730K3.3,
HNRNPA1P68, HSD3B2, SLC1A7, RP11-446E24.4, MIIP, CD164L2, MMEL1, TAS1R3, RPS15AP6, UBE2FP3, PLEKHM2, DLGAP3, L1TD1, ZNF683, NANOGP1, SLC2A7, WDTC1, GTF2IRD2P1, MSH4, RP11-487E1.2, SKI, SLC2A3P2, ZYG11A, OXCT2P1, AC093826.1,
ZNF684, ZSCAN20, ATAD3B, INPP5B, RP11-426L16.10, BSDC1, RP4-591B8.2, SYDE2, RP5-1056L3.3, FAAP20, CD300LD, RP4-665N4.4, CROCCP3, CAPZB, STPG1, BRI3P1, NBPF4, LYL1, ZBP1, EFCAB7, RP4-533D7.3, RP4-713B5.2, TMEM222, C1orf50, RAP1GAP
